Organism: Homo sapiens
Source: Harmonizome dataset COSMIC Cell Line Gene CNV Profiles
Set type: cell line
Association: gene-cell line associations by copy number variation of gene across cell lines
Measurement: copy number variation by microarray

High copy number (16):
KCND2, ANKRD7, NAA38, ST7-OT3, WNT2, ASZ1, CFTR, CTTNBP2, CAV2, ST7-AS2, CAV1, ST7, ST7-AS1, ST7-OT4, MET, CAPZA2

Low copy number (24):
- CECR7 (cat eye syndrome chromosome region, candidate 7)
- ANKRD30B (ankyrin repeat domain 30B)
- POTEC (POTE ankyrin domain family member C)
- MIR3156-2 (microRNA 3156-2)
- LOC644669
- SMR3A (submaxillary gland androgen regulated protein 3A)
- SMR3B (submaxillary gland androgen regulated protein 3B)
- PRKCZ (protein kinase C zeta)
- MAPK11 (mitogen-activated protein kinase 11)
- CWH43 (cell wall biogenesis 43 C-terminal homolog)
- SBF1 (SET binding factor 1)
- XKR3 (XK related 3)
- HSFY1P1 (HSFY1 pseudogene 1)
- IGKV1-12 (immunoglobulin kappa variable 1-12)
- GAB4 (GRB2 associated binding protein family member 4)
- TPTEP1 (TPTE pseudogene 1)
- ANKRD62P1-PARP4P3 (ANKRD62P1-PARP4P3 readthrough, transcribed pseudogene)
- CCT8L2 (chaperonin containing TCP1 subunit 8 like 2)
- DENND6B (DENN domain containing 6B)
- PLXNB2 (plexin B2)
- PPP6R2 (protein phosphatase 6 regulatory subunit 2)
- OR2T11 (olfactory receptor family 2 subfamily T member 11)
- OR2T10 (olfactory receptor family 2 subfamily T member 10)
- HCG4B (HLA complex group 4B)

Gene set: EBC-1
A immortal human cell line cell that has the characteristics: Human lung squamous cell carcinoma cell line. TKG0481(Deposited from Tohoku Univ.). (Cell Line Ontology, CLO_0050039)
